microRNA set: Errfi1
Species: Rattus norvegicus
Database: miEAA, miRTarBase mature

microRNAs (3):
- rno-miR-200a-5p
- rno-miR-200b-5p
- rno-miR-200c-5p
